Phenotype: abnormal corticospinal tract morphology
Species: Mus musculus
Database: Mouse Genome Informatics, Mammalian Phenotype annotations of single-gene genotypes
Description: any structural anomaly of the corticospinal fibers that arise from the pyramidal cells within the cerebral cortex layer V of the precentral motor area, the premotor area and the postcentral gyrus, then descend into and through the medulla to form the lateral corticospinal tract and the anterior corticospinal tract
Identifier: MP:0002878
Parent terms: is a abnormal nervous system tract morphology
Child terms with annotated genes: decreased corticospinal tract size (4)

Genes whose perturbation gives this phenotype (15):
- Dcc (DCC netrin 1 receptor): Dcc<kanga>/Dcc<kanga> PMID:12451134; Dcc<kanga>/Dcc<tm1Wbg> PMID:12451134
- Unc5c (unc-5 netrin receptor C): Unc5c<rcmTg(Ucp)1.23Kz>/Unc5c<rcmTg(Ucp)1.23Kz> PMID:12451134
- Gt(ROSA)26Sor (gene trap ROSA 26, Philippe Soriano): Gt(ROSA)26Sor<tm1.1(CAG-SPAST*C448Y)Baas>/Gt(ROSA)26Sor<tm1.1(CAG-SPAST*C448Y)Baas> PMID:30520996; Gt(ROSA)26Sor<tm1.1(CAG-SPAST*C448Y)Baas>/Gt(ROSA)26Sor<+> PMID:30520996
- Efnb3 (ephrin B3): Efnb3<tm1Nwg>/Efnb3<tm1Nwg> PMID:11297511; Efnb3<tm1Henk>/Efnb3<tm1Henk> PMID:11182083; Efnb3<tm1Nwg>/Efnb3<tm1Nwg> PMID:12649481
- Als2 (alsin Rho guanine nucleotide exchange factor): Als2<tm1Deng>/Als2<tm1Deng> PMID:17855450; Als2<tm1Garo>/Als2<tm1Garo> PMID:18558633
- Sod1 (superoxide dismutase 1, soluble): Sod1<m1H>/Sod1<m1H> PMID:25468678
- Epha4 (Eph receptor A4): Epha4<tm1Kldr>/Epha4<tm1Kldr> PMID:12649481; Epha4<tm1Byd>/Epha4<tm1Byd> PMID:11182082; Epha4<tm5Kln>/Epha4<tm5Kln> PMID:14699416; 3 more
- Ap5z1 (adaptor-related protein complex 5, zeta 1 subunit): Ap5z1<tm1(KOMP)Wtsi>/Ap5z1<tm1(KOMP)Wtsi> PMID:30930081
- Atl1 (atlastin GTPase 1): Atl1<tm1.1Cbla>/Atl1<tm1.1Cbla> PMID:35348668
- Spg11 (SPG11, spatacsin vesicle trafficking associated): Spg11<Gt(EUCE0085f05)Hmgu>/Spg11<Gt(EUCE0085f05)Hmgu> PMID:26284655
- Hspd1 (heat shock protein 1 (chaperonin)): Hspd1<Gt(OST171441)Lex>/Hspd1<+> PMID:23466696
- Ntn1 (netrin 1): Ntn1<Gt(ST629)Byg>/Ntn1<Gt(ST629)Byg> PMID:12451134
- L1cam (L1 cell adhesion molecule): L1cam<tm1Sor>/Y PMID:9427628
- Chn1 (chimerin 1): Chn1<mfy>/Chn1<mfy> PMID:17719550; Chn1<tm1.1Ito>/Chn1<tm1.1Ito> PMID:17719550
- Bhlhe22 (basic helix-loop-helix family, member e22): Bhlhe22<tm1Gan>/Bhlhe22<tm1Gan> PMID:18957218

Further genes annotated to more specific terms (3):
- Hgs (HGF-regulated tyrosine kinase substrate)
- Celsr3 (cadherin, EGF LAG seven-pass G-type receptor 3)
- Nmnat2 (nicotinamide nucleotide adenylyltransferase 2)
